Relations of Homo sapiens CT45A9 in curated interaction databases, through Pathway Commons

CT45A9 interacts with RNF123 (BioGRID) [PMID 29676528].